# Sarcoma, Yoshida

Organism: Homo sapiens
Source: Rat Genome Database disease ontology annotations
Evidence codes: ISO sequence orthology

An experimental sarcoma of rats.

Genes annotated directly (1):
- DPYD (dihydropyrimidine dehydrogenase): treatment, ISO PMID:8138551

Identifier: DOID:9004278
Synonyms: Reticulum Cell Like Sarcoma, Yoshida
Parent terms: is a Experimental Sarcoma
